GO term: peptidyl-methionine modification
Species: Macaca mulatta
Database: Gene Ontology annotations
Description: The modification of peptidyl-methionine.
Identifier: GO:0018206
Parent terms: is a protein modification process
Aspect: biological process
Evidence codes: ISS sequence or structural similarity

Genes annotated directly (1):
- APOA2 (apolipoprotein A2): involved in, ISS
